Organism: Rattus norvegicus
Source: Rat Genome Database, Mammalian Phenotype annotations

Genes whose perturbation gives this phenotype (1):
- Lepr (leptin receptor): PMID:26537785

Phenotype: pancreas fibrosis
invasion of fibrous connective tissue into the pancreas, often resulting from inflammation or injury
Identifier: MP:0003334
Synonyms: pancreatic fibrosis
Parent terms: is a abnormal pancreas morphology
